Organism: Pseudomonas aeruginosa PAO1
Source: Gene Ontology annotations
Aspect: molecular function
Evidence codes: IEA electronic annotation

Genes annotated directly (1):
- PA3806: enables, IEA

GO term: rRNA (adenine(2503)-C2-)-methyltransferase activity
Catalysis of the reaction: adenosine2503 in 23S rRNA + 2 reduced [2Fe-2S]-[ferredoxin] + 2 S-adenosyl-L-methionine = 2-methyladenosine2503 in 23S rRNA + 5'-deoxyadenosine + L-methionine + 2 oxidized [2Fe-2S]-[ferredoxin] + S-adenosyl-L-homocysteine.
Identifier: GO:0070040
Parent terms: is a C-methyltransferase activity; is a rRNA (adenine) methyltransferase activity
